Organism: Mus musculus
Source: singleCellBase
Tissue: Descending aorta

Markers, PMID 31141696 (4):
Cd36, Cldn5, Fabp4, Sox17

Cell type: Endothelial cells, Descending aorta
Subtypes: Vascular endothelial cells
Papers: Single-Cell Transcriptional Profiling of Aortic Endothelium Identifies a Hierarchy from Endovascular Progenitors to Differentiated Cells
